# neuregulin receptor activity

Organism: Sus scrofa
Source: Gene Ontology annotations
Aspect: molecular function
Evidence codes: IBA biological aspect of ancestor; IEA electronic annotation

Combining with a neuregulin, a member of the EGF family of growth factors, and transmitting the signal from one side of the membrane to the other to initiate a change in cell activity.

Genes annotated directly (3):
- ERBB3 (erb-b2 receptor tyrosine kinase 3): enables, IBA; IEA
- ERBB4 (erb-b2 receptor tyrosine kinase 4): enables, IEA
- RTN4R (reticulon 4 receptor): enables, IEA

Identifier: GO:0038131
Synonyms: NRG receptor activity
Parent terms: is a transmembrane signaling receptor activity
